# regulation of cell fate specification

Organism: Caenorhabditis elegans
Source: Gene Ontology annotations
Aspect: biological process
Evidence codes: IEA electronic annotation; IGI genetic interaction; IMP mutant phenotype

Any process that mediates the adoption of a specific fate by a cell.

Genes annotated directly (29):
- ain-2 (ALG-1): involved in, IGI with ain-1 PMID:25432023
- lin-39 (Homeobox protein lin-39): involved in, IMP PMID:8101474; IMP PMID:9486792
- pop-1 (Protein pop-1): involved in, IGI with sys-1 PMID:15935762
- sop-2 (Polycomb protein sop-2;SAM domain-containing protein): involved in, IMP PMID:18245856
- ceh-20 (Homeobox protein ceh-20): involved in, IEA
- lip-1 (Dual specificity protein phosphatase lip-1): involved in, IGI with let-23 PMID:11161219; IGI with let-60 PMID:11161219; IGI with lin-7 PMID:11161219; IGI with lin-12 PMID:11161219; 4 more
- lin-26 (Transcription factor lin-26): involved in, IMP PMID:9671593
- lin-28 (Protein lin-28): involved in, IGI with ced-3 PMID:25432023; IGI with ced-3, ain-1 PMID:25432023
- lin-3 (EGF-like domain-containing protein;Protein lin-3): involved in, IMP PMID:9486792
- dpl-1 (Transcription factor dpl-1): involved in, IMP PMID:11463372
- mdt-29 (Mediator of RNA polymerase II transcription subunit 29): involved in, IGI with lin-12 PMID:15020414
- lin-15A (Protein lin-15A): involved in, IMP PMID:9486792
- alg-1 (Protein argonaute-1): involved in, IGI with ced-3 PMID:25432023
- bar-1 (Beta-catenin/armadillo-related protein 1): involved in, IMP PMID:11063687; IMP PMID:11560894
- lin-15B (Protein lin-15B): involved in, IMP PMID:9486792
- lin-1 (ETS domain-containing protein): involved in, IMP PMID:9486792
- lin-12 (lin-12/Notch intracellular domain): involved in, IGI with hecd-1 (occurs in somatic gonad) PMID:25552605; IMP (occurs in somatic gonad) PMID:25552605; IEA
- lag-1 (Suppressor of hairless protein homolog): involved in, IMP PMID:12074555; IMP PMID:14701877
- pry-1 (Axin-like protein pry-1): involved in, IMP PMID:9486792
- mab-5 (Homeobox protein mab-5): involved in, IMP PMID:9486792
- hecd-1 (E3 ubiquitin-protein ligase;E3 ubiquitin-protein ligase hecd-1): involved in, IGI with lin-12 (occurs in somatic gonad) PMID:25552605
- egl-43 (Zinc finger protein egl-43): involved in, IMP PMID:17215301; IMP PMID:17573066
- ain-1 (ALG-1 INteracting protein): involved in, IGI with ain-2 PMID:25432023; IGI with ced-3 PMID:25432023; IGI with ced-3, lin-28 PMID:25432023; IGI with ced-3, disl-2 PMID:25432023; 1 more
- npp-1 (Nucleoporin Nup54 alpha-helical domain-containing protein): involved in, IMP PMID:16325795
- lin-14 (Protein lin-14): involved in, IGI with ced-3, ain-1 PMID:25432023
- let-60 (Ras protein let-60): involved in, IMP PMID:9486792
- disl-2 (DIS3-like exonuclease 2): involved in, IGI with ced-3, ain-1 PMID:25432023
- sel-7 (Putative transcription factor sel-7): involved in, IGI with lin-12 PMID:15020414
- ced-3 (Cell death protein 3 subunit p17): involved in, IGI with alg-1 PMID:25432023; IGI with lin-28 PMID:25432023; IGI with lin-28, ain-1, disl-2, ain-1 PMID:25432023; IGI with ain-1 PMID:25432023

Further genes annotated to more specific terms (31):
- bet-1 (Bromodomain-containing protein bet-1)
- bre-5 (Beta-1,3-galactosyltransferase bre-5;Hexosyltransferase)
- cgt-3 (Ceramide glucosyltransferase 3)
- daf-4 (Cell surface receptor daf-4;Serine/threonine-protein kinase receptor;receptor protein serine/threonine kinase)
- dbl-1 (Protein dbl-1)
- ekl-4 (DNA methyltransferase 1-associated protein 1)
- fozi-1 (Formin-homology and zinc finger domains protein 1)
- hlh-1 (Myoblast determination protein 1 homolog)
- htz-1 (Histone H2A.V)
- lag-2 (Protein lag-2)
- let-381 (Forkhead box protein F)
- let-765 (Protein strawberry notch homolog)
- lon-1 (Protein lon-1;SCP domain-containing protein)
- lon-2 (LONg)
- mls-2 (Homeobox protein mls-2)
- mys-1 (Histone acetyltransferase Tip60 homolog)
- sel-8 (Protein lag-3)
- sem-2 (Transcription factor sem-2)
- sma-10 (Leucine-rich repeats and immunoglobulin-like domains protein sma-10)
- sma-2 (Dwarfin sma-2;MH2 domain-containing protein)
- sma-3 (Dwarfin sma-3)
- sma-4 (Dwarfin sma-4;MH2 domain-containing protein)
- sma-9 (Transcription factor sma-9)
- ssl-1 (Helicase ssl-1)
- sup-17 (Disintegrin and metalloproteinase domain-containing protein 10 homolog)
- sys-1 (Beta-catenin homolog sys-1)
- tsp-12 (Tetraspanin-12)
- tsp-14 (Tetraspanin-14)
- tsp-21 (Tetraspanin-21)
- unc-130 (Forkhead box protein unc-130)
- unc-40 (Netrin receptor unc-40)

Identifier: GO:0042659
Parent terms: is a regulation of cell fate commitment
Regulates: regulates cell fate specification
Child terms with annotated genes: negative regulation of cell fate specification (5); positive regulation of cell fate specification (11); regulation of mesodermal cell fate specification (31)
